Organism: Homo sapiens
Source: Enrichr library GeneSigDB
Set type: gene signatures transcribed from tables of published papers
Resource: https://pubmed.ncbi.nlm.nih.gov/22110038/

Genes (18):
CDKN1A EIF1 H1-10 H1-2 H2AC10P H2AC19 H2AC6 H2AC8 H2BC12 H3C10 H3C4 HSPA1B HSPA7 JUND PPP1R15A RGS2 RGS5 SAT1

Gene list: 19555670-Table2a
Study: PMID:19555670
